regulation of mRNA processing
Homo sapiens, Gene Ontology annotations

Any process that modulates the frequency, rate or extent of mRNA processing, those processes involved in the conversion of a primary mRNA transcript into a mature mRNA prior to its translation into polypeptide.

Identifier: GO:0050684
Parent terms: is a regulation of mRNA metabolic process
Regulates: regulates mRNA processing
Child terms with annotated genes: regulation of mRNA 3'-end processing (15); regulation of mRNA splicing, via spliceosome (114); positive regulation of mRNA processing (19); negative regulation of mRNA processing (28)
Aspect: biological process
Evidence codes: IBA biological aspect of ancestor; IDA direct assay; IEA electronic annotation; IMP mutant phenotype; ISS sequence or structural similarity; NAS non-traceable author statement

Genes annotated directly (18):
- IWS1 (interacts with SUPT6H, CTD assembly factor 1): involved in, IMP PMID:17234882
- KAT8 (lysine acetyltransferase 8): involved in, IDA PMID:37369679
- CDK11B (cyclin dependent kinase 11B): involved in, IDA PMID:12501247
- ACIN1 (apoptotic chromatin condensation inducer 1): involved in, IDA PMID:12665594
- SRPK2 (SRSF protein kinase 2): involved in, IBA
- NCBP1 (nuclear cap binding protein subunit 1): involved in, IBA
- SRPK1 (SRSF protein kinase 1): involved in, IDA PMID:8208298; IBA; IEA
- DHX9 (DExH-box helicase 9): involved in, IDA PMID:28355180; IBA
- MAGOH (mago homolog, exon junction complex subunit): involved in, IDA PMID:23115303
- RNPS1 (RNA binding protein with serine rich domain 1): involved in, IDA PMID:12665594; NAS PMID:29934576
- ALKBH5 (alkB homolog 5, RNA demethylase): acts upstream of or within, IMP (part of spermatogenesis) PMID:23177736
- SAP18 (Sin3A associated protein 18): involved in, IDA PMID:12665594; NAS PMID:29934576
- CDK11A (cyclin dependent kinase 11A): involved in, IDA PMID:12501247
- RBM8A (RNA binding motif protein 8A): involved in, IDA PMID:23115303
- PTCD2 (pentatricopeptide repeat domain 2): involved in, IEA; ISS; IBA
- SRPK3 (SRSF protein kinase 3): involved in, IBA
- HDAC7 (histone deacetylase 7): involved in, IDA PMID:37369679
- PNN (pinin, desmosome associated protein): involved in, NAS PMID:29934576

Complexes and other annotated entities (3):
- Exon junction subcomplex MAGOH-Y14: involved in, IDA PMID:23115303
- ASAP splicing-associated complex: involved in, IDA PMID:12665594
- PSAP splicing-associated complex: involved in, NAS PMID:29934576

Further genes annotated to more specific terms (118):
AAR2, AHCYL1, ARB2A, ARGLU1, BANP, BARD1, C1QBP, CCNB1, CCNL1, CCNL2, CDC73, CDK9, CELF1, CELF2, CELF3, CELF4, CELF5, CELF6, CLNS1A, CLP1, CPEB1, CSTF1, CSTF2, CSTF3, CWC22,
DAZAP1, DDX17, DDX5, DHX36, DYRK1A, EFTUD2, FMR1, H1-2, H1-3, HNRNPA1, HNRNPK, HNRNPL, HNRNPU, JMJD6, KHDRBS1, KHDRBS2, KHDRBS3, LARP7, METTL16, NCBP2, NOVA1, NOVA2, NSRP1, NUP98, PCBP4,
PCF11, PRDX6, PRMT5, PRPF8, PTBP1, PUF60, QKI, RBFOX1, RBFOX2, RBFOX3, RBM11, RBM14, RBM15, RBM15B, RBM20, RBM23, RBM24, RBM25, RBM39, RBM4, RBM47, RBM4B, RBM5, RBM7, RBMX,
RBMY1A1, RBPMS, RBPMS2, REST, RPS6KB1, SAP30BP, SFSWAP, SMU1, SNRNP200, SNRPB, SNRPD1, SNRPD2, SNRPD3, SNRPE, SNRPF, SNRPG, SNW1, SON, SRRM1, SRRM4, SRSF1, SRSF10, SRSF12, SRSF2, SRSF3,
SRSF4, SRSF5, SRSF6, SRSF7, SRSF8, SRSF9, STH, THRAP3, THUMPD2, TIA1, TIAL1, TRA2B, U2AF2, WDR77, WTAP, YTHDC1, ZBTB7A, ZFP36L1
